# Increased ratio of deoxypyridinoline to pyridinoline cross-links in urine

Organism: Homo sapiens
Source: Human Phenotype Ontology gene annotations

The relative concentration of deoxypyridinoline (Dpyr) to that of pyridinoline (Pyr) cross-links in urine is above the upper limit of normal.

Genes with this phenotype in their diseases (1):
- PLOD1 (procollagen-lysine,2-oxoglutarate 5-dioxygenase 1): Ehlers-Danlos syndrome, kyphoscoliotic type 1 (OMIM:225400)

Identifier: HP:6000330
Parent terms: is a Elevated urinary collagen degradation products
